GO0000086 g2 m transition of mitotic cell cycle
Rattus norvegicus, miEAA, miRWalk GO mature

microRNAs (1):
rno-miR-208a-3p
